axonemal doublet microtubule
Macaca mulatta, Gene Ontology annotations

A cellular anatomical entity that is part of an axoneme consisting of a doublet microtubule.

Identifier: GO:0097545
Synonyms: axonemal outer doublet; axoneme outer doublet
Parent terms: is a cellular anatomical structure; part of axoneme
Child terms with annotated genes: A axonemal microtubule (34); axonemal microtubule doublet inner sheath (36)
Aspect: cellular component
Evidence codes: IEA electronic annotation

Genes annotated directly (1):
- DRC3 (dynein regulatory complex subunit 3): located in, IEA

Further genes annotated to more specific terms (36):
- CFAP107 (cilia and flagella associated protein 107)
- CFAP161 (cilia and flagella associated protein 161)
- CFAP20 (cilia and flagella associated protein 20)
- CFAP210 (cilia and flagella associated protein 210)
- CFAP276 (cilia and flagella associated protein 276)
- CFAP45 (cilia and flagella associated protein 45)
- CFAP52 (cilia and flagella associated protein 52)
- CFAP68 (cilia and flagella associated protein 68)
- CFAP77 (cilia and flagella associated protein 77)
- CFAP90 (cilia and flagella associated protein 90)
- CFAP95 (cilia and flagella associated protein 95)
- CIMIP2A (ciliary microtubule inner protein 2A)
- CIMIP2C (ciliary microtubule inner protein 2C)
- DUSP21 (dual specificity phosphatase 21)
- EFCAB6 (EF-hand calcium binding domain 6)
- EFHB (EF-hand domain family member B)
- EFHC2 (EF-hand domain containing 2)
- ENKUR (enkurin, TRPC channel interacting protein)
- MNS1 (meiosis specific nuclear structural 1)
- NME7 (NME/NM23 family member 7)
- PIERCE1 (piercer of microtubule wall 1)
- PIERCE2 (piercer of microtubule wall 2)
- RIBC1 (RIB43A domain with coiled-coils 1)
- RIBC2 (RIB43A domain with coiled-coils 2)
- SPACA9 (sperm acrosome associated 9)
- SPAG8 (sperm associated antigen 8)
- SPMIP10 (sperm microtubule inner protein 10)
- SPMIP11 (sperm microtubule inner protein 11)
- SPMIP6 (sperm microtubule inner protein 6)
- SPMIP8 (sperm microtubule inner protein 8)
- SPMIP9 (sperm microtubule inner protein 9)
- TEKT2 (tektin 2)
- TEKT3 (tektin 3)
- TEKT5 (tektin 5)
- TEKTIP1 (tektin bundle interacting protein 1)
- TSSK6 (testis specific serine kinase 6)
